Organism: Homo sapiens
Source: Probes & Drugs

Targets (5):
- ATM (ATM serine/threonine kinase): biochemical pActivity 5.0
- KMT2A (lysine methyltransferase 2A): biochemical pActivity 4.4
- MEN1 (menin 1): biochemical pActivity 4.4
- RORC (RAR related orphan receptor C): biochemical pActivity 5.05
- TGR: biochemical pActivity 5.7

Compound: ML214 Analog
